Transcription factor: ZNF224 (zinc finger protein 224)
Species: Homo sapiens
Database: ChEA3 tissue library, prostate
Content: genes co-expressed with the factor in samples of this tissue

Co-expressed genes (300):
ZNF493, EFHC1, ANKRD36, ZNF333, NOPCHAP1, CFLAR, N4BP2L2, BAZ2B, PLEKHA5, CARD8, NKTR, XAF1, HLA-DQA1, ABCA5, POU5F2, B4GALNT2, ZFP14, SHPRH, TIGD1, FGF13, CPLANE1, AHI1, MBD5, ZNF37BP, ZNF814,
INTU, TBCK, ZNF280D, SECISBP2, SMAD2, ERVW-1, ZNF233, NXNL2, ALPK1, ZSCAN30, ATXN3, FRK, FAM241A, MYO9A, CCDC122, RPAP2, FSIP2, NPHP3, TEX9, SLFN12L, HERC2P9, CFAP44, CCDC125, ADAM32, APOL4,
ABCA9, ARID1B, ZNF83, REL, SPEF2, MTRFR, PNISR, ARHGAP15, PLA2R1, WTIP, CC2D2A, SLC25A27, CLN5, ATP9B, ABCA6, KYNU, ZNF506, CCSER1, DDHD1, AKR1B15, PHC3, NEDD4, AC024560.3, AC073333.1, BLTP1,
ABI2, ZNF562, GOLGA2P5, CENPC, LRCH3, TET2, GCC2, MIPOL1, GSDMB, SPATA6L, KLRD1, MDM4, TCF4, KIAA0825, AMN1, ZNF439, REV3L, ENOSF1, TVP23C, SORBS2, RORA, ASPA, HOOK3, CYB5R4, GOLGA8N,
AL023806.1, TPH2, KLF8, CA5B, ARL17B, ACOT11, CAPS2, ZBTB20, LPP, CTD-2554C21.2, TCAF2, KATNAL2, ZNF841, C12orf76, ZNF445, RP11-226E21.4, RGPD5, MPDZ, GSTM2, WDPCP, ZNF704, DMTF1, RP11-124L9.2, ATM, CCDC66,
LRP2BP, ZNF471, LINC02898, NPIPB4, ALG11, THADA, RP11-9J18.1, INTS6, TSHZ2, MTMR10, ZNF26, ZMAT1, CATSPER2, ZNF519, C4BPB, WDR27, CEP112, HTN1, CARINH, EFCAB13, INO80D, ZNF670-ZNF695, EFCAB6, RGPD6, FBXL2,
GK5, FARP1, ODF2L, ZNF875, AGO3, PBX1, SMG1, DMD, ICA1L, NOTCH2NLA, NFIB, CCDC144A, TMEM45A, CHD9, DYNAP, PARP8, GARNL3, ZNF292, RP11-455G16.1, ZNF226, RP11-437B10.1, CEP95, ANKRD36B, ZNF587, GTF2IRD2,
CACNB4, LRRN3, PXYLP1, PCDHA4, OLA1P3, MYORG, KPNA5, ASTN2, FAM47E, USP34, ATF7IP, ZNF431, CCDC30, FRA10AC1, LHFPL5, HELB, TRIM38, PRDM5, HTRA4, FAM221A, TCTN1, CDKL5, KCNE4, ZNF483, TTC14,
ZNF667, CD302, TTC3, FBXL20, CEP43, ZNF440, MAGI2, SMARCA2, ZKSCAN8, FNTA, SYTL4, MPV17L, WHAMMP2, CREBRF, PARD3B, CSPG4P12, ZNF117, PDE6A, ZDHHC15, DPY19L3, ZNF587B, FRMD4A, GSG1, FCRL5, CCDC144BP,
ZNF37A, TMEM212, ATXN1, DNAJC10, ZC3H11D, ALMS1, ADCY2, ACSM2A, UBN2, DDX17, GOLGA4, RBMS3, RABGAP1L, ITGA1, OPHN1, GOLGB1, FAM228B, CFAP70, ZNF793, RBM5, PREX2, LONRF2, ITK, KALRN, AC092881.1,
RP11-274B21.1, GALR1, KANSL1L, ASB3, ZNF891, CHD2, UGGT2, SULT1B1, NBPF9, IGFL4, L3MBTL1, ALG13, UNC80, SFT2D2, POLR2J3, CLEC2D, PAPPA, UTY, GADL1, KCNV1, LUC7L, ZNF621, RP11-646I6.3, ORC4, RUFY3,
ZNF417, TAB3, AP000347.2, AC074141.3, ZNF470, VPS13C, KIAA1328, NPAP1, SBF2, ZNF33A, STK33, HACD4, LRRC37A3, NHLRC3, CECR7, MACROD2, TESPA1, RUNX1T1, PFN1P2, HTN3, C8orf34, KRABD5, DPY19L2P2, TXLNGY, SP100
